# negative regulation of intrinsic apoptotic signaling pathway in response to DNA damage by p53 class mediator

Organism: Homo sapiens
Source: Gene Ontology annotations
Aspect: biological process
Evidence codes: IBA biological aspect of ancestor; IC inferred by curator; IDA direct assay; IEA electronic annotation; IMP mutant phenotype; ISS sequence or structural similarity; TAS traceable author statement

Any process that stops, prevents or reduces the frequency, rate or extent of intrinsic apoptotic signaling pathway in response to DNA damage by p53 class mediator.

Genes annotated directly (15):
- ATAD5 (ATPase family AAA domain containing 5): involved in, IEA
- BCL2 (BCL2 apoptosis regulator): involved in, TAS PMID:1286168
- BCL2L12 (BCL2 like 12): involved in, IBA
- CD44 (CD44 molecule (IN blood group)): involved in, IDA PMID:17045821
- CD74 (CD74 molecule): involved in, IMP PMID:17045821; IBA; IEA
- ING2 (inhibitor of growth family member 2): involved in, TAS PMID:21124965
- KDM1A (lysine demethylase 1A): involved in, IMP PMID:17805299
- MARCHF7 (membrane associated ring-CH-type finger 7): involved in, IMP PMID:29295817
- MIF (macrophage migration inhibitory factor): involved in, IDA PMID:17045821
- MUC1 (mucin 1, cell surface associated): involved in, IDA PMID:15710329
- SIRT1 (sirtuin 1): involved in, IEA; ISS PMID:11672522
- TAF9 (TATA-box binding protein associated factor 9): involved in, IC PMID:15899866; IEA
- TAF9B (TATA-box binding protein associated factor 9b): involved in, IC PMID:15899866; IEA
- TRIAP1 (TP53 regulated inhibitor of apoptosis 1): involved in, IMP PMID:15735003
- ZNF385A (zinc finger protein 385A): involved in, IMP PMID:17719541

Identifier: GO:1902166
Synonyms: down regulation of intrinsic apoptotic signaling pathway in response to DNA damage by p53 class mediator; down-regulation of intrinsic apoptotic signaling pathway in response to DNA damage by p53 class mediator; downregulation of intrinsic apoptotic signaling pathway in response to DNA damage by p53 class mediator
Parent terms: is a regulation of intrinsic apoptotic signaling pathway in response to DNA damage by p53 class mediator; is a negative regulation of intrinsic apoptotic signaling pathway in response to DNA damage; is a negative regulation of intrinsic apoptotic signaling pathway by p53 class mediator
Regulates: negatively regulates intrinsic apoptotic signaling pathway in response to DNA damage by p53 class mediator
